anterior ischemic optic neuropathy
Mus musculus, Alliance of Genome Resources disease annotations

Ischemic injury to the OPTIC NERVE which usually affects the OPTIC DISK (optic neuropathy, anterior ischemic) and less frequently the retrobulbar portion of the nerve (optic neuropathy, posterior ischemic). The injury results from occlusion of arterial blood supply which may result from TEMPORAL ARTERITIS; ATHEROSCLEROSIS; COLLAGEN DISEASES; EMBOLISM; DIABETES MELLITUS; and other conditions. The disease primarily occurs in the sixth decade or later and presents with the sudden onset of painless and usually severe monocular visual loss. Anterior ischemic optic neuropathy also features optic disk edema with microhemorrhages. The optic disk appears normal in posterior ischemic optic neuropathy. (Glaser, Neuro-Ophthalmology, 2nd ed, p135)

Identifier: DOID:12010
Synonyms: ischemic optic neuropathies; ischemic optic neuropathy; optic nerve ischemia; posterior ischemic optic neuropathy
Parent terms: is a vascular disease; is a optic nerve disease
Child terms with annotated genes: non-arteritic anterior ischemic optic neuropathy (6)
Evidence codes: IEA electronic annotation

Associated genes (4):
- Becn1 (beclin 1, autophagy related): marker via orthology, IEA based on Becn1 (Rno)
- Csf3 (colony stimulating factor 3 (granulocyte)): implicated via orthology, IEA based on CSF3 (Hsa)
- mt-Nd1 (NADH dehydrogenase 1, mitochondrial): implicated via orthology, IEA based on MT-ND1 (Hsa)
- Nos3 (nitric oxide synthase 3, endothelial cell): implicated via orthology, IEA based on NOS3 (Hsa)

Further genes annotated to more specific terms (6):
Ace, Crp, F5, Gp1ba, Itgb3, Mthfr
